Organism: Schizosaccharomyces pombe
Source: Gene Ontology annotations
Aspect: biological process
Further genes annotated only to more specific terms: 354
Evidence codes: IC inferred by curator; IEA electronic annotation

Genes annotated directly (3):
- mug93 (TPR repeat-containing protein): involved in, IC
- atp11 (F1-ATPase chaperone Atp11): involved in, IEA
- abo1 (ATPase histone chaperone Abo1): involved in, IEA

GO term: protein-containing complex assembly
The aggregation, arrangement and bonding together of a set of macromolecules to form a protein-containing complex.
Identifier: GO:0065003
Synonyms: cellular protein complex assembly
Parent terms: is a cellular component assembly; is a protein-containing complex organization
Child terms with annotated genes: septin ring assembly (2); SRP-dependent cotranslational protein targeting to membrane, signal sequence recognition (6); tubulin complex assembly (7); SCF complex assembly (1); cytochrome complex assembly (31); protein-RNA complex assembly (154); mitochondrial respiratory chain complex assembly (44); respiratory chain complex II assembly (4); proteasome assembly (8); pore complex assembly (1); COPII vesicle coat assembly (1); clathrin coat assembly (4); chaperone-mediated protein complex assembly (3); protein polymerization (17); protein complex oligomerization (4); kinetochore assembly (39); protein-DNA complex assembly (48); proton-transporting two-sector ATPase complex assembly (16); mitochondrial outer membrane translocase complex assembly (4); DNA repair complex assembly (8); eukaryotic translation initiation factor 4F complex assembly (1); lateral cortical node assembly (2); eukaryotic translation initiation factor 2 complex assembly (1); RNA polymerase I assembly (2); RNA polymerase II core complex assembly (3); RNA polymerase III assembly (2)
